# TUBA3C

Organism: Homo sapiens
Source: Harmonizome dataset Pathway Commons Protein-Protein Interactions
Set type: interacting protein
Association: protein-protein associations from low-throughput or high-throughput protein-protein interaction data
Measurement: association by data aggregation

tubulin, alpha 3c. Microtubules of the eukaryotic cytoskeleton perform essential and diverse functions and are composed of a heterodimer of alpha and beta tubulin. The genes encoding these microtubule constituents are part of the tubulin superfamily, which is composed of six distinct families. Genes from the alpha, beta and gamma tubulin families are found in all eukaryotes. The alpha and beta tubulins represent the major components of microtubules, while gamma tubulin plays a critical role in the nucleation of microtubule assembly. There are multiple alpha and beta tubulin genes and they are highly conserved among and between species. This gene is an alpha tubulin gene that encodes a protein 99% identical to the mouse testis-specific Tuba3 and Tuba7 gene products. This gene is located in the 13q11 region, which is associated with the genetic diseases Clouston hidrotic ectodermal dysplasia and Kabuki syndrome. [provided by RefSeq, Jul 2008] (NCBI Entrez Gene Database, 7278)

Genes (781):
ALDOC, ARHGEF6, LRP11, SRSF10, PRDX2, RPS3A, DTD1, PFKFB3, MYH1, WDR26, RAB10, RUVBL1, PRP4K, CCT7, HADHA, PRPF6, ATP2A2, CKAP4, DCPH1, GOT1, PUS1, RBMX, CDK13, ZNFX1, DHX15,
IDH1, DBN1, IQGAP1, MTHFD1, CKB, CENPF, RPL11, PDIA4, MAP1A, NACA, CNGA3, RANGAP1, HNRNPUL2, HNRNPUL1, BOLA2, PDCD6, S100A7, CDK2, PPIA, CS, EPRS1, EEF1A2, ACTBL2, MAP1S, UBE2L3,
KIF2C, ACTN4, RPS13, NOP10, TMX1, VCL, PAK5, P4HB, PFN1, POLR1B, EIF3I, KRT9, TUBB2A, RPL6, WEE1, PPP2R2D, PFDN5, HDAC2, CAND1, CD81, SMARCC2, MCM3, PXN, LTV1, IQCB1,
AGO2, ESYT1, CDK7, TPM4, TUBB3, EIF5A, TCP1, YWHAH, KTN1, FLNA, ATP6AP2, HSPA4, RPS24, NAA10, RPS2, HSPA8, ZCCHC8, TRIM21, TPI1, ACTN1, SFPQ, RBM14, KRT19, HSPD1, SRRM2,
SRSF7, SPTBN1, GABARAPL2, CLNS1A, MAPK1, PPM1A, VCP, YLPM1, CUL5, IGF2BP1, HSP90B1, STK3, ARHGAP17, PLK1, KRT14, CLTB, IKBKE, PSMA7, TNFRSF1A, MRPS11, PABPC3, TFG, KRT2, VIM, RPL15,
PGK1, MOB1A, PPP2R1A, GRM7, TAB2, PLOD3, UBA52, PRMT1, EEF2, CALD1, SF3B3, AP2A1, BRCC3, S100A9, HSP90AB1, HNRNPD, SDC3, CCT5, ACAA1, PSMB2, KHDRBS1, KRT77, SARS1, RAN, TUBG1,
XRN2, TIMM44, ZRANB2, GMDS, TUBA1B, NOLC1, KIF26A, SAG, MOGS, DSP, WDR77, HDLBP, CNDP2, KHSRP, CTNND1, RPS20, DNM1L, RPL30, SPTAN1, POLR1G, PSMA5, TSGA10, BSN, UGDH, RGS3,
IKBKG, SNRNP200, NSUN2, CEP70, TTN, BAG4, NME2, H3-3A, NUP214, AMPD1, RPL7A, NFKB1, CHTOP, RPS25, SPIN1, DGKE, RPL18, EZR, AGO1, RANBP9, POLR1F, RPS4X, NIPSNAP1, HNRNPF, ATG3,
HNRNPA0, STK38L, CLTA, TECR, MSH6, DDX3X, STK38, PRMT5, TUBA4A, MAP3K8, UBB, LBR, INA, RACK1, G3BP2, SPINDOC, AIFM1, RBM3, YWHAE, CDK5, FAM199X, ANXA2, MAP3K7, RUVBL2, SRSF4,
CLIC1, DHX9, CSN2, ARHGAP1, KYAT3, ARPC5L, HNRNPCL1, SERBP1, TAF15, HSPA1L, RAB1A, G3BP1, TARDBP, OPA1, EIF4B, OXSR1, SRRT, MYO1B, RPL26, RPL31, TUBA1C, SRPX, SAFB, ARHGEF11, PDIA6,
ACLY, ACAD9, ATP5F1A, ILF3, ARHGAP32, CTNNA1, DGKG, H1-2, EIF2AK4, PPP1R12A, LRRC47, HEBP2, MIF, ARHGAP21, MAP3K1, LRP1B, TPR, SF3B2, HSPB1, ALDH1B1, NPM1, DARS1, ALDOA, HADHB, HNRNPK,
GART, PTBP1, YAE1, YWHAQ, YBX3, APOBEC3B, PSMD6, TKT, NCOA5, RBBP6, CSNK2A2, FLG2, THOC6, ILF2, AGO3, NHERF1, XRCC5, RPL19, ANP32A, CAD, SRSF3, SQSTM1, RIPK3, RPS16, ACTB,
KYNU, RBM10, C18orf32, WDR1, CLTCL1, PKLR, PPP1CC, DLD, DDX20, RPS8, FOXK1, GMPS, ATP6AP1, TRAF6, REL, MYOCD, RNPS1, SLC3A2, RPLP2, NDUFS1, RPS19, FLNB, KPNB1, MYCBP2, ARR3,
RAB7A, DHRS2, NUMA1, MCCC2, MRPS14, FLNC, PPP4C, LIMA1, DNM1, CDK3, SLC25A13, HSP90AB2P, KRT13, CYP2C8, ACTG2, SEC23A, HUWE1, COXFA4, H1-1, ARPC4, HYOU1, HNRNPU, RPS7, DYNC1H1, DCTN1,
EIF4A1, ZNF326, ALB, F8, MYH9, SNRPC, DAP3, RPL35A, KRT75, CUL3, PLOD1, SRP9, PSMC6, HTATSF1, GABARAP, SDHA, ATG4B, RBM22, PFKP, DLAT, PAGR1, USP24, THRAP3, TRAP1, AP3D1,
NME1, RBM15B, BUB3, PABPC1, SEC24B, HNRNPA2B1, STRBP, NEK1, TNRC6B, ATP1A1, GPI, SNRPD3, PDXK, ROCK1, BCLAF1, UBC, PSMD2, DENND3, SF3A1, DDX1, PRKCI, VMA21, ATG4A, RPL12, SSBP1,
CFL1, EFTUD2, IQSEC1, SLC25A6, ERH, KRT27, POFUT2, RPS17, PURA, TMOD3, CLINT1, ALDH3A2, MTHFD1L, TUBA3E, ECPAS, RPL5, RPL8, HNRNPH3, RPL3, PCBP1, YES1, CIZ1, EIF5A2, IGF2BP2, HSPA9,
PLCB3, DGKZ, HSPA1B, TUBB4B, MPRIP, HSPA5, CSNK2A1, IRS4, RIPK1, EWSR1, RPS14, DPY30, SYNCRIP, COPA, CDC73, HDHD5, FYCO1, TRAF1, PFKL, ACACA, PPM1B, ARF1, H1-10, HSPA4L, IPO7,
MDM2, APLP1, TUBB1, AARS1, AFDN, ALYREF, DKC1, KRT8, RPL22, TXN, CPNE1, HSPH1, H4C6, HNRNPC, RPL28, DNAH3, AP3B2, PRDX1, HNRNPDL, GAPDH, DGAT2L7P, RPS10, SYNE1, SAFB2, MATR3,
GARS1, EEF1G, KCTD3, HNRNPH1, TAGLN2, SHMT2, ACTC1, LEMD2, BACH2, TIMM50, ANP32B, PSMC1, OAT, PRKN, RPL18A, ENO2, DYNLL1, PRXL2A, POLR2E, ATIC, G6PD, TRPV4, TUBA8, TAB1, SEC61A1,
SIN3A, RBM12B, LGALS3BP, H2BC17, PYGB, ENO1, RPL4, SNRPG, MED14, SRSF2, DNAJC7, GSN, RAP2C, FASN, NMI, POLR1E, TNFRSF1B, FERMT2, NIF3L1, KCNAB1, NSDHL, ACTA2, PCK2, PEF1, KRT10,
CDC16, ABAT, FBL, TUBB4A, NONO, TRIM25, CLIP1, RPL21, RCBTB1, MAP3K3, KPNA2, FOXK2, UBL4A, MARK2, PABPC4, TNPO2, PDIA3, RPS6, SNRPD1, ANAPC5, HACD3, YBX1, TMPO, KRT18, RPS3,
NOP56, NKTR, PRKAR2A, PIK3R2, PDE4D, DHX8, AP2B1, RBM15, COPB1, FIS1, SLC25A5, COPG1, MARS1, SOCS1, SRPK2, CPNE8, KIF3A, KRT1, CAPN1, PGM2, INPP4B, BEND5, EPB41L3, MYO1C, EIF4G3,
NFKBIA, ANAPC4, TUBB, PRDX6, RASSF1, ARRB2, SET, CSTB, NFKBIB, ASNS, PGAM5, CDC27, TRIM28, YWHAB, MYC, SNRPD2, HSPA7, PRPF38B, RELA, H2AC21, SRSF9, IDH2, TUBA1A, HNRNPH2, MAP3K14,
DGKH, VPS35, APEX1, TMEM160, XRCC6, GTF3C4, NSMAF, MAP7D1, SCYL2, LEO1, PRPF39, DNAJC10, DDX5, CCT2, FUS, HSPA6, KRT24, KRT5, RAB11FIP5, TRIM41, BZW1, ETFA, DHX29, DYRK2, HNRNPR,
SRSF1, ZNF638, TANK, ARHGEF12, KRT71, SF3B1, ATG7, EXOSC2, UBR5, RPL14, GFAP, KLHL12, LDHA, MRPS22, HSP90AA1, CSE1L, TCOF1, RPL36, IQGAP2, TP53BP1, RPL35, NAP1L1, MAT2A, MAP1LC3A, PIK3C2A,
MOV10, H2AX, ZYX, RPL7, HNRNPL, GSTP1, NIPSNAP2, SEC22B, IKBKB, RPL38, CTPS1, DDX17, STXBP5, RRP1, TIAL1, MTAP, YWHAG, ACTA1, AHNAK, MAP1B, SPIN3, RIPK2, GRB2, PPA1, ACO2,
PRPF8, PCNA, ATP5F1B, CTSD, RPLP0, RASSF5, JUP, RPLP1, TRA2A, HNRNPA3, CHUK, DAGLB, SAMHD1, DNAJA1, NFKBIE, FKBP1A, DCD, MAP4, CAMK2D, VHL, RBMXL2, FYN, RTCB, CTTN, POLR1C,
SIAH1, H2AC13, CCT4, SNRPE, POTEKP, PTCH2, TIA1, DMD, PLA1A, PHGDH, TRADD, ARPC5, GRWD1, CPSF6, YWHAZ, STK4, DOCK7, DYNLT1, MDH2, CDK4, TPM1, HNRNPM, PRDX3, RPS9, ATR,
AHCY, MCM5, ABCF1, SLC25A3, STAT1, H2BC21, CAPZA2, TMED10, LRP4, CLTC, C1QBP, CPA1, TRAF2, PCMT1, RCC2, SSR4, COPRS, TUFM, MYH10, PHKA2, KEAP1, CALM1, AP2A2, CCT8, POLR1A,
RELB, ANAPC1, CSNK1A1L, CALML5, PRKDC, GANAB, ELAVL1, TBK1, PDCD6IP, RPN2, RPS11, OTUB1, PSMB5, DAZAP1, HNRNPA1, RPA1, CAPZA1, NFKB2, XPO5, VPS45, PKM, HNRNPAB, MYL12B, RPL13, CCT6A,
HSPE1, NUCLEOLIN, EEF1A1, MYL6, NPEPPS, ARRB1

Link: http://www.ncbi.nlm.nih.gov/gene/7278
